Gene set: Anatomic Breast Cancer
Species: Homo sapiens
Database: Harmonizome dataset DisGeNET Gene-Disease Associations
Link: https://www.disgenet.org/browser/0/1/0/C4528551
Set type: disease
Association: gene-disease associations curated from genetic association studies
Measurement: genetic association by data aggregation from genome-wide association and other genetic association studies

Genes (32):
CYP19A1, SCGB2A2, MDM2, ABCB1, NEU1, CHEK2, CSF3, PTPN2, HPSE, TERT, BRCA2, BCL2, CD274, MT-CO2, NCR1, SMUG1, PGRMC2, PGR, CD80, TARBP2, PALB2, TBC1D9, CCL5, ERBB2, PFKFB3,
ESR1, MUC1, KRT19, BRCA1, NEURL1, TP53, APC
